Organism: Homo sapiens
Source: Enrichr library PFOCR Pathways 2023
Set type: genes read from a pathway figure of a published paper
Resource: https://pfocr.wikipathways.org/

Genes (23):
- FADD (Fas associated via death domain)
- GYPB (glycophorin B (MNS blood group))
- IFNA1 (interferon alpha 1)
- IFNA11
- IFNA12
- IFNA13 (interferon alpha 13)
- IFNA14 (interferon alpha 14)
- IFNA15
- IFNA16 (interferon alpha 16)
- IFNA2 (interferon alpha 2)
- IFNA4 (interferon alpha 4)
- IFNA5 (interferon alpha 5)
- IFNA6 (interferon alpha 6)
- IFNA7 (interferon alpha 7)
- IFNA9
- IFNAB
- IFNE (interferon epsilon)
- IRF3 (interferon regulatory factor 3)
- IRF7 (interferon regulatory factor 7)
- IRF9 (interferon regulatory factor 9)
- JUN (Jun proto-oncogene, AP-1 transcription factor subunit)
- RIPK1 (receptor interacting serine/threonine kinase 1)
- TANK (TRAF family member associated NFKB activator)

Set: PMC3519901 F7
Study: PMC3519901
